Organism: Homo sapiens
Source: Human Phenotype Ontology gene annotations

Genes with this phenotype in their diseases (1):
- SALL4 (spalt like transcription factor 4): Duane-radial ray syndrome (OMIM:607323, occasional)

Phenotype: Slit-like opening of the exterior auditory meatus
A type of stenosis of the external auditory meatus in which the opening of the external auditory meatus appears as a vertical slit.
Identifier: HP:0008588
Parent terms: is a Stenosis of the external auditory canal
